# ethanolamine transmembrane transporter activity

Organism: Dictyostelium discoideum
Source: Gene Ontology annotations
Aspect: molecular function
Evidence codes: ISS sequence or structural similarity

Enables the transfer of ethanolamine from one side of a membrane to the other. Ethanolamine (2-aminoethanol, monoethanolamine) is an amino alcohol that occurs widely in living organisms as a constituent of certain types of phospholipids, such as phosphatidylethanolamine.

Genes annotated directly (1):
- slc44a2 (solute carrier family 44 protein member 2): enables, ISS

Identifier: GO:0034228
Synonyms: 2-aminoethanol transmembrane transporter activity; ethanolamine permease activity; monoethanolamine transmembrane transporter activity
Parent terms: is a amine transmembrane transporter activity; is a alcohol transmembrane transporter activity
